# CDH8

Organism: Homo sapiens
Source: Enrichr library BioPlex 2017
Set type: proteins that physically interact with the named protein or belong to its complex
Resource: http://bioplex.hms.harvard.edu/

Genes (18):
HADHA, CTNNA2, PLD2, NYNRIN, PSEN1, CTNNB1, HADHB, TYK2, TMTC4, ARVCF, EXOG, CTNND1, LOC100510688, PTCD2, PKP4, JUP, BCAM, CTNNA1
